Organism: Homo sapiens
Source: Harmonizome dataset Pathway Commons Protein-Protein Interactions
Set type: interacting protein
Association: protein-protein associations from low-throughput or high-throughput protein-protein interaction data
Measurement: association by data aggregation

Genes (223):
AARS2, AASS, ABCB7, ACAD9, ACADVL, ACOT9, AFG3L2, AGK, AIFM1, ALDH18A1, ALDH1B1, ALDH1L2, ALDH2, AP2M1, ATAD3A, ATAD3B, ATP5F1A, ATP5F1B, ATP5F1C, ATP5MG, ATP5PB, ATP5PD, C1QBP, CHCHD1, CHMP2B,
CLPX, COQ8A, COX4I1, CPT2, DAP3, DBT, DDX28, DHX30, DLD, DNAJA3, ECH1, ECI1, ERAL1, ERLIN2, ETFA, FARS2, FASTKD1, FASTKD2, FLAD1, GADD45GIP1, GLDC, GLUD1, GRPEL1, GRSF1, GTPBP10,
HADHA, HARS2, HDHD5, HK1, HNRNPDL, HSD17B10, HSPA1B, HSPA9, HSPD1, IGF2BP2, IMMT, ISCA1, KARS1, LETM1, LONP1, LRPPRC, MCAT, MCCC2, MCU, ME2, METTL17, MMAB, MMUT, MOV10, MRM1,
MRM3, MRPL1, MRPL10, MRPL11, MRPL12, MRPL13, MRPL14, MRPL15, MRPL16, MRPL17, MRPL18, MRPL19, MRPL2, MRPL20, MRPL21, MRPL22, MRPL24, MRPL27, MRPL28, MRPL3, MRPL32, MRPL37, MRPL39, MRPL4, MRPL40,
MRPL41, MRPL43, MRPL44, MRPL46, MRPL47, MRPL48, MRPL49, MRPL50, MRPL51, MRPL54, MRPL55, MRPL58, MRPL9, MRPS10, MRPS11, MRPS14, MRPS15, MRPS16, MRPS17, MRPS18A, MRPS18B, MRPS2, MRPS21, MRPS22, MRPS23,
MRPS24, MRPS25, MRPS26, MRPS27, MRPS28, MRPS30, MRPS31, MRPS34, MRPS35, MRPS5, MRPS6, MRPS7, MRPS9, MRRF, MTG1, MTIF2, MTPAP, MTRES1, NDUFA13, NDUFA9, NDUFAF3, NDUFS1, NDUFS2, NDUFS3, NDUFS8,
NDUFV1, NGRN, NIPSNAP1, NME4, NOA1, NSUN4, OAT, OXA1L, PARS2, PCCB, PDK3, PGAM5, PHB1, PHB2, PMPCA, PMPCB, PNPT1, POLDIP2, POLRMT, PRDX4, PRDX5, PRORP, PTCD1, PTCD3, PUS1,
PUSL1, PYCR2, RARS2, RBFA, RCC1L, RPUSD3, RPUSD4, SARS2, SDHA, SFXN1, SHMT2, SLC25A1, SLC25A10, SLC25A11, SLC25A12, SLC25A13, SLC25A18, SLC25A3, SLC25A4, SLC25A5, SLC25A6, SLIRP, SSBP1, STOML2, SUCLA2,
SUPV3L1, TARS2, TEFM, TFAM, TFB1M, THNSL1, TIMM21, TMLHE, TOP1, TRMT10C, TRUB2, TUFM, TWNK, UBC, UBE2V2, UQCRC1, UQCRC2, UQCRFS1, VARS2, VDAC1, VDAC3, YARS2, YME1L1

Gene list: MALSU1
mitochondrial assembly of ribosomal large subunit 1.  (NCBI Entrez Gene Database, 115416)
Link: http://www.ncbi.nlm.nih.gov/gene/115416
